Relations of Homo sapiens KRT18 in curated interaction databases, through Pathway Commons

KRT18 interacts with AAR2 (BioGRID) [PMID 28515276]; ABCD3 (BioGRID) [PMID 34079125]; ABI2 (DIP) [PMID 24357318]; ACADVL (HPRD) [PMID 16212417]; ACLY (BioGRID) [PMID 35831314]; ACTB (BioGRID/HPRD) [PMID 16212417, 35831314]; ACTG1 (HPRD) [PMID 16212417]; ACTG2 (HPRD) [PMID 16212417]; ACTN4 (HPRD) [PMID 16212417]; ACTR3 (IntAct) [PMID 14710194]; AHCTF1 (IntAct/BioGRID) [PMID 30021884]; AIRIM (IntAct/BioGRID) [PMID 32296183]; ALB (HPRD) [PMID 16212417]; ALDH3A2 (BioGRID) [PMID 34079125]; ALK (IntAct/BioGRID) [PMID 14968112]; ALMS1 (BioGRID) [PMID 34079125]; ANKHD1 (BioGRID) [PMID 34079125]; ANKRD26 (BioGRID) [PMID 34079125]; ANP32B (HPRD) [PMID 16212417]; APC (BioGRID) [PMID 34079125]; AR (BioGRID) [PMID 32814769]; ARL6IP4 (IntAct/BioGRID) [PMID 30021884]; ARMC8 (BioGRID) [PMID 29911972]; ARPC1B (BioGRID) [PMID 36380368]; ATF2 (IntAct/BioGRID) [PMID 22304920].
KRT18 interacts with ATP2A2 (DIP) [PMID 24357318]; BAP1 (BioGRID) [PMID 35446349]; BBS1 (IntAct/BioGRID) [PMID 18000879]; BBS2 (IntAct/BioGRID) [PMID 18000879]; BBS4 (IntAct/BioGRID) [PMID 18000879]; BBS7 (IntAct/BioGRID) [PMID 18000879]; BECN1 (IntAct/DIP) [PMID 23112296]; BICD2 (BioGRID) [PMID 34079125]; BIRC6 (BioGRID) [PMID 34079125]; BMI1 (IntAct) [PMID 34316702]; BRCA1 (BioGRID) [PMID 26831064]; BRD10 (IntAct/BioGRID) [PMID 30021884]; BRD4 (BioGRID) [PMID 31239290]; BRK1 (DIP) [PMID 24357318]; BTF3 (BioGRID) [PMID 33644029]; BYSL (IntAct) [PMID 9560222]; C1QBP (HPRD) [PMID 16212417]; CAD (BioGRID) [PMID 34079125]; CAMK2A (HPRD) [PMID 7523419]; CASP1 (BioGRID) [PMID 27234655]; CASP3 (HPRD) [PMID 11356849]; CASP6 (HPRD) [PMID 9298992]; CASP7 (HPRD) [PMID 9298992]; CASP8 (HPRD) [PMID 10891503]; CAV1 (BioGRID) [PMID 34079125].
KRT18 interacts with CAVIN1 (BioGRID) [PMID 34079125]; CBL (BIND/DIP/BioGRID/HPRD) [PMID 9367879]; CCDC138 (BioGRID) [PMID 34079125]; CCDC14 (BioGRID) [PMID 34079125]; CCDC146 (IntAct/BioGRID) [PMID 25416956]; CCDC18 (BioGRID) [PMID 34079125]; CCDC22 (BioGRID) [PMID 34079125]; CCDC42 (IntAct/BioGRID) [PMID 30021884]; CCDC77 (BioGRID) [PMID 34079125]; CCDC8 (BioGRID) [PMID 24711643]; CCDC85B (IntAct/BioGRID/HPRD) [PMID 16189514]; CCHCR1 (IntAct/BioGRID) [PMID 32296183]; CCNB3 (IntAct/BioGRID) [PMID 30021884]; CCND1 (BioGRID) [PMID 21654808]; CCNI (IntAct/BioGRID) [PMID 21988832]; CCP110 (BioGRID) [PMID 34079125]; CD4 (IntAct/BioGRID) [PMID 30021884]; CDC14A (IntAct/BioGRID) [PMID 27880917]; CDC42BPA (BioGRID) [PMID 35271311]; CDC5L (BioGRID) [PMID 21988832]; CDH1 (BioGRID/HPRD) [PMID 16212417, 25468996]; CDIPT (DIP) [PMID 24357318]; CDK1 (HPRD) [PMID 9524113]; CDK9 (BioGRID) [PMID 26209609]; CEP128 (BioGRID) [PMID 34079125].
KRT18 interacts with CEP131 (BioGRID) [PMID 34079125]; CEP152 (BioGRID) [PMID 34079125]; CEP162 (BioGRID) [PMID 34079125]; CEP192 (BioGRID) [PMID 34079125]; CEP290 (BioGRID) [PMID 34079125]; CEP350 (BioGRID) [PMID 34079125]; CEP44 (BioGRID) [PMID 34079125]; CEP55 (BioGRID) [PMID 34079125]; CEP63 (BioGRID) [PMID 34079125]; CEP72 (BioGRID) [PMID 34079125]; CEP97 (BioGRID) [PMID 34079125]; CFTR (IntAct/BioGRID) [PMID 22038833, 26618866, 29924966, 36012204]; CHD4 (BioGRID) [PMID 28977666]; CLEC14A (BioGRID) [PMID 23979707]; CLEC3B (IntAct/BioGRID) [PMID 17353931]; CLTC (BioGRID) [PMID 35831314]; CNDP2 (BioGRID) [PMID 35831314]; CNOT1 (BioGRID) [PMID 22863883, 34079125]; CNOT10 (BioGRID) [PMID 34079125]; CNTN1 (IntAct/BioGRID) [PMID 30021884]; CNTROB (BioGRID) [PMID 34079125]; COL17A1 (BioGRID/HPRD) [PMID 10022517]; CRYBG1 (BioGRID) [PMID 34079125]; CRYBG3 (BioGRID) [PMID 34079125]; CSPP1 (BioGRID) [PMID 34079125].
KRT18 interacts with CTCF (BioGRID) [PMID 30459231]; CTNNA1 (BioGRID/HPRD) [PMID 16212417, 35831314]; CTNNB1 (HPRD) [PMID 16212417]; CUL3 (BioGRID) [PMID 35563538]; CUL7 (BioGRID) [PMID 24711643, 31343991]; CYFIP1 (DIP) [PMID 24357318]; DARS1 (BioGRID) [PMID 35831314]; DDX1 (BioGRID) [PMID 22863883]; DDX39A (BioGRID) [PMID 32393512]; DEDD (BioGRID/HPRD) [PMID 12235123]; DHX15 (BioGRID) [PMID 35831314]; DLG5 (BioGRID) [PMID 34079125]; DNAJB6 (IntAct/BioGRID/HPRD) [PMID 10954706]; DNAJC3 (BioGRID) [PMID 35831314]; DOT1L (BioGRID) [PMID 35850772]; DPP4 (BioGRID) [PMID 34709727]; DSP (DIP/BioGRID) [PMID 9261168, 34079125, 35271311]; DST (DIP) [PMID 24357318]; DYNLL1 (IntAct/BioGRID) [PMID 26496610]; EED (BioGRID) [PMID 24457600]; EFHC1 (IntAct/BioGRID) [PMID 32296183]; EFL1 (BioGRID) [PMID 35831314]; EFTUD2 (BioGRID) [PMID 28515276]; EGFR (BioGRID/HPRD) [PMID 12577067, 26320552]; EIF3F (BioGRID) [PMID 31527668].
KRT18 interacts with EIF3H (BioGRID) [PMID 32269044]; EIF4E (BioGRID) [PMID 35831314]; EMSY (BioGRID) [PMID 26841866]; ENTR1 (BioGRID) [PMID 34079125]; EP300 (BioGRID) [PMID 21988832]; EPPK1 (BioGRID) [PMID 34079125, 35271311]; ERC1 (BioGRID) [PMID 34079125]; ERO1A (BioGRID) [PMID 35831314]; ESR1 (BioGRID) [PMID 20348541]; EXOC8 (IntAct/BioGRID/HPRD) [PMID 16189514]; FAF2 (IntAct/BioGRID) [PMID 22119785]; FAM83B (BioGRID) [PMID 34079125]; FAM83H (BioGRID) [PMID 34079125]; FANCD2 (BioGRID) [PMID 31180492]; FASTKD5 (BioGRID) [PMID 34079125]; FBP1 (BioGRID) [PMID 32041737]; FBXO6 (BioGRID) [PMID 32409323]; FDPS (BioGRID) [PMID 35831314]; FGA (IntAct) [PMID 10954706]; FGD5 (BioGRID) [PMID 33762435]; FKBP3 (BioGRID) [PMID 22863883]; FLII (BioGRID) [PMID 22863883]; FLNB (BioGRID) [PMID 35831314]; FN1 (IntAct/BioGRID) [PMID 19738201]; FNDC3A (BioGRID) [PMID 32963011].
KRT18 interacts with FOXRED2 (IntAct/BioGRID) [PMID 22119785]; FRAT1 (BioGRID) [PMID 21988832]; FXR1 (IntAct/BioGRID) [PMID 21653829]; FXR2 (IntAct/BioGRID) [PMID 21653829]; G3BP1 (IntAct) [PMID 34901782]; G6PD (BioGRID) [PMID 35831314]; GANAB (BioGRID) [PMID 35831314]; GARS1 (BioGRID) [PMID 35831314]; GATA4 (BioGRID) [PMID 35182466]; GFAP (BioGRID) [PMID 34079125]; GFRA1 (BioGRID) [PMID 35831314]; GIT2 (IntAct/BioGRID) [PMID 21988832]; GOLGA2 (IntAct/BioGRID) [PMID 25416956, 25910212, 31515488]; GRB2 (IntAct/BioGRID) [PMID 12577067]; GRN (IntAct/BioGRID) [PMID 21988832]; H2AC4 (BioGRID) [PMID 27248496]; H2AC8 (BioGRID) [PMID 27248496]; H2BC3 (BioGRID) [PMID 27248496]; H3C1 (BioGRID) [PMID 26527279]; H3C10 (BioGRID) [PMID 26527279]; H3C11 (BioGRID) [PMID 26527279]; H3C12 (BioGRID) [PMID 26527279]; H3C2 (BioGRID) [PMID 26527279]; H3C3 (BioGRID) [PMID 26527279]; H3C4 (BioGRID) [PMID 26527279].
KRT18 interacts with H3C6 (BioGRID) [PMID 26527279]; H3C7 (BioGRID) [PMID 26527279]; H3C8 (BioGRID) [PMID 26527279]; H4C1 (BioGRID) [PMID 27248496, 30804502]; H4C11 (BioGRID) [PMID 27248496, 30804502]; H4C12 (BioGRID) [PMID 27248496, 30804502]; H4C13 (BioGRID) [PMID 27248496, 30804502]; H4C14 (BioGRID) [PMID 27248496, 30804502]; H4C15 (BioGRID) [PMID 27248496, 30804502]; H4C16 (BioGRID) [PMID 27248496, 30804502]; H4C2 (BioGRID) [PMID 27248496, 30804502]; H4C3 (BioGRID) [PMID 27248496, 30804502]; H4C4 (BioGRID) [PMID 27248496, 30804502]; H4C5 (BioGRID) [PMID 27248496, 30804502]; H4C6 (BioGRID) [PMID 27248496, 30804502]; H4C8 (BioGRID) [PMID 27248496, 30804502]; H4C9 (BioGRID) [PMID 27248496, 30804502]; HARS1 (BioGRID) [PMID 35831314]; HAUS1 (IntAct/BioGRID) [PMID 25416956]; HAUS2 (BioGRID) [PMID 34079125]; HAUS3 (BioGRID) [PMID 34079125]; HAUS4 (BioGRID) [PMID 34079125]; HAUS5 (BioGRID) [PMID 34079125]; HAUS7 (BioGRID) [PMID 34079125]; HAUS8 (BioGRID) [PMID 34079125].
KRT18 interacts with HDAC6 (BioGRID) [PMID 26643866, 35676659]; HDGF (BioGRID) [PMID 35831314]; HECTD1 (BioGRID) [PMID 34079125]; HEXA (BioGRID) [PMID 35831314]; HEXIM1 (BioGRID) [PMID 29845934]; HGS (IntAct/BioGRID/HPRD) [PMID 16189514, 25910212, 26871637, 32296183]; HMGCS1 (BioGRID) [PMID 35831314]; HNRNPC (BioGRID) [PMID 35831314]; HNRNPK (BioGRID) [PMID 35831314]; HNRNPR (BioGRID) [PMID 22939629]; HNRNPU (BioGRID) [PMID 22863883]; HRAS (BioGRID) [PMID 21988832]; HSP90AA1 (HPRD) [PMID 16212417]; HSPA1A (BioGRID/HPRD) [PMID 7529764, 16212417, 32687490]; HSPA1B (BioGRID/HPRD) [PMID 7529764, 16212417, 32687490]; HSPA4 (BioGRID) [PMID 7529764]; HSPA5 (BioGRID/HPRD) [PMID 9409741, 16212417, 36042349]; HSPA7 (BioGRID) [PMID 32687490]; HSPA8 (BioGRID) [PMID 32687490]; HSPA9 (HPRD) [PMID 16212417]; HSPB1 (IntAct/BioGRID) [PMID 25277244]; HSPD1 (HPRD) [PMID 16212417]; HTT (IntAct) [PMID 32814053]; IFT74 (BioGRID) [PMID 34079125]; IKBKG (IntAct/BioGRID) [PMID 21988832].
KRT18 interacts with INA (BioGRID) [PMID 34079125]; INS (BioGRID) [PMID 32457219]; IPO5 (BioGRID) [PMID 35831314]; IQCB1 (BioGRID) [PMID 21565611]; IRAK3 (IntAct/BioGRID) [PMID 30021884]; ITGA4 (BioGRID) [PMID 22623428]; ITPR3 (BioGRID) [PMID 34079125]; KHDRBS1 (BioGRID) [PMID 35831314]; KIAA0753 (BioGRID) [PMID 34079125]; KIAA1217 (BioGRID) [PMID 34079125]; KIAA1671 (BioGRID) [PMID 34079125]; KIF14 (BioGRID) [PMID 34079125]; KIF15 (BioGRID) [PMID 34079125]; KIF7 (BioGRID) [PMID 34079125]; KIFC3 (IntAct/BioGRID) [PMID 32296183]; KNTC1 (BioGRID) [PMID 34079125]; KPNA2 (BioGRID) [PMID 21988832]; KRT1 (HPRD) [PMID 16212417]; KRT15 (IntAct/BioGRID/HPRD) [PMID 16189514, 31515488]; KRT17 (BioGRID) [PMID 29859926]; KRT19 (DIP/BioGRID) [PMID 24357318, 34079125]; KRT5 (BioGRID/HPRD) [PMID 9786957]; KRT6A (IntAct/BioGRID) [PMID 32296183]; KRT6C (IntAct/BioGRID) [PMID 30021884, 32296183]; KRT71 (IntAct/BioGRID) [PMID 32296183].
KRT18 interacts with KRT72 (BioGRID) [PMID 9630597]; KRT79 (IntAct/BioGRID) [PMID 32296183]; KRT8 (IntAct/DIP/BioGRID/HPRD) [PMID 8576158, 9560222, 9630597, 10852826, 10954706, 11684708 and 8 more]; KRT81 (IntAct/BioGRID) [PMID 32296183]; KRT9 (HPRD) [PMID 16212417]; LASP1 (BioGRID) [PMID 25982273]; LCP1 (DIP) [PMID 24357318]; LDOC1 (IntAct/BioGRID/HPRD) [PMID 16189514]; LILRB3 (IntAct) [PMID 26769854]; LIMA1 (DIP) [PMID 24357318]; LINC01554 (BioGRID) [PMID 30809309]; LMBR1L (BioGRID) [PMID 31073040]; LMNA (HPRD) [PMID 16212417]; LONP1 (BioGRID) [PMID 35831314]; LRRC49 (BioGRID) [PMID 34079125]; MACO1 (BioGRID) [PMID 34079125]; MACROD1 (IntAct) [PMID 20035625]; MAP1B (BioGRID) [PMID 35271311, 35777956]; MAPK14 (HPRD) [PMID 11788583]; MAT2A (BioGRID) [PMID 35831314]; MCC (IntAct/BioGRID) [PMID 17353931, 34079125]; MCM2 (BioGRID) [PMID 25963833]; MCM5 (BioGRID) [PMID 25963833]; MEIKIN (IntAct/BioGRID) [PMID 30021884]; METTL14 (IntAct/BioGRID) [PMID 29507755].
KRT18 interacts with METTL3 (IntAct/BioGRID) [PMID 29507755]; MPHOSPH9 (BioGRID) [PMID 34079125]; MYC (BioGRID) [PMID 29467282, 35013218, 36424410]; MYO18A (DIP) [PMID 24357318]; MYO5C (BioGRID) [PMID 34079125]; N4BP2 (BioGRID) [PMID 34079125]; NAA40 (BioGRID) [PMID 33916271]; NBR1 (BioGRID) [PMID 33545068]; NCBP3 (IntAct) [PMID 32960270]; NCKAP1 (DIP) [PMID 24357318]; NEFL (IntAct/BioGRID) [PMID 26871637]; NEFM (BioGRID) [PMID 34079125]; NES (BioGRID) [PMID 34079125]; NHSL1 (DIP) [PMID 24357318]; NIN (BioGRID) [PMID 34079125]; NIPSNAP2 (HPRD) [PMID 16212417]; NME7 (IntAct/BioGRID/HPRD) [PMID 16189514, 32296183]; NMT1 (BioGRID) [PMID 35831314]; NOS2 (BioGRID) [PMID 23438482]; NPM1 (IntAct/BioGRID) [PMID 14968112, 35831314]; NSFL1C (BioGRID) [PMID 34079125]; NUDC (BioGRID) [PMID 35831314]; NUP160 (BioGRID) [PMID 34079125]; NUP188 (BioGRID) [PMID 34079125]; NUP205 (BioGRID) [PMID 34079125].
KRT18 interacts with NUPR1 (BioGRID) [PMID 32780723]; OBSL1 (BioGRID) [PMID 24711643]; ODF2L (BioGRID) [PMID 34079125]; OFD1 (BioGRID) [PMID 34079125]; ORC5 (BioGRID) [PMID 21988832]; PABPC1 (BioGRID) [PMID 35831314]; PABPC4 (BioGRID) [PMID 35831314]; PAK2 (BioGRID) [PMID 35831314]; PAN2 (BioGRID) [PMID 23398456]; PCDH7 (BioGRID) [PMID 36762613]; PCNT (BioGRID) [PMID 34079125]; PDE4B (BioGRID) [PMID 34039624]; PDE4DIP (IntAct/BioGRID) [PMID 21988832]; PDZRN3 (BioGRID) [PMID 34079125]; PEX5L (IntAct/BioGRID) [PMID 30021884]; PHGDH (BioGRID) [PMID 36147463]; PHLPP1 (BioGRID) [PMID 33397691]; PIAS4 (BioGRID) [PMID 21988832]; PIBF1 (BioGRID) [PMID 34079125]; PIH1D1 (BioGRID) [PMID 28515276]; PIK3C2A (DIP) [PMID 24357318]; PIPOX (HPRD) [PMID 16212417]; PKD1 (BioGRID/HPRD) [PMID 11581269]; PKM (BioGRID) [PMID 35831314]; PKP1 (IntAct) [PMID 10852826].
KRT18 interacts with PKP2 (IntAct/BioGRID/HPRD) [PMID 10852826]; PKP3 (BIND/BioGRID) [PMID 12707304]; PLEC (IntAct/BioGRID) [PMID 30021884, 34079125]; PLS3 (BioGRID) [PMID 35831314]; PML (BioGRID) [PMID 34795231]; PNN (BioGRID/HPRD) [PMID 10809736]; POLR2E (HPRD) [PMID 16212417]; POT1 (IntAct/BioGRID) [PMID 21988832]; PPFIA1 (BioGRID) [PMID 34079125]; PPM1B (IntAct/BioGRID) [PMID 17353931, 34079125]; PPP1CC (BioGRID) [PMID 30344098]; PPP1R13B (BioGRID) [PMID 34079125]; PPP2R1A (BioGRID) [PMID 35831314]; PRDX3 (BioGRID) [PMID 35831314]; PRKCA (HPRD) [PMID 7523419]; PRKCE (BioGRID/HPRD) [PMID 1374067, 7523419]; PRKN (BioGRID) [PMID 35256949]; PRPF8 (BioGRID) [PMID 28515276]; PRPH (BioGRID) [PMID 34079125]; PSMC3 (BioGRID) [PMID 35831314]; PSMC6 (BioGRID) [PMID 35831314]; PSMD1 (BioGRID) [PMID 34079125]; PSTPIP2 (BioGRID) [PMID 26871637]; PTPN11 (BioGRID) [PMID 35831314]; RAB1A (BioGRID) [PMID 35831314].
KRT18 interacts with RAF1 (IntAct/HPRD) [PMID 15314064]; RARA (BioGRID) [PMID 35831314]; RB1CC1 (BioGRID) [PMID 34226595]; RBCK1 (HPRD) [PMID 16189514]; RBMX (BioGRID) [PMID 35831314]; RBX1 (BioGRID) [PMID 35831314]; RCHY1 (BioGRID) [PMID 19282868]; RCOR3 (IntAct/BioGRID) [PMID 32296183]; RFC2 (BioGRID) [PMID 22863883]; RHBDD1 (BioGRID) [PMID 31177093]; RHPN2 (HPRD) [PMID 12473120]; RNF113A (BioGRID) [PMID 35819319]; RNF31 (BioGRID) [PMID 27545878]; RNF4 (BioGRID) [PMID 29180619, 32521226]; RPGRIP1L (BioGRID) [PMID 34079125]; RPL11 (BioGRID) [PMID 35073964]; RPL14 (BioGRID) [PMID 22863883]; RPS6KA3 (HPRD) [PMID 7523419]; RTCB (BioGRID) [PMID 22863883]; RTRAF (BioGRID) [PMID 22863883]; SCARB2 (IntAct/BioGRID) [PMID 30833792]; SEC13 (BioGRID) [PMID 35831314]; SEC16A (IntAct/BioGRID) [PMID 22863883, 26496610, 34079125]; SERPINA1 (BioGRID) [PMID 36045259]; SERPINE1 (HPRD) [PMID 15493875].
KRT18 interacts with SET (HPRD) [PMID 16212417]; SF3B2 (BioGRID) [PMID 35831314]; SFN (IntAct/BioGRID) [PMID 36931259]; SHC1 (IntAct/HPRD) [PMID 12577067]; SIPA1L2 (BioGRID) [PMID 34079125]; SIPA1L3 (BioGRID) [PMID 34079125]; SLC25A10 (BioGRID) [PMID 34079125]; SLC25A11 (BioGRID) [PMID 34079125]; SLC25A13 (BioGRID) [PMID 34079125]; SMARCD1 (BioGRID) [PMID 21988832]; SNRNP70 (BioGRID) [PMID 29802200]; SNTG2 (IntAct/BioGRID) [PMID 30021884]; SNX2 (BioGRID) [PMID 34079125]; SP1 (BioGRID) [PMID 35831314]; SPAG5 (BioGRID) [PMID 34079125]; SPICE1 (BioGRID) [PMID 34079125]; SPOP (BioGRID) [PMID 32905556]; SSBP1 (BioGRID) [PMID 35831314]; SSX2IP (BioGRID) [PMID 34079125]; SVIL (BioGRID) [PMID 20309963]; SYCE1 (IntAct/BioGRID) [PMID 25910212]; TACC3 (BioGRID) [PMID 34079125]; TBC1D31 (BioGRID) [PMID 34079125]; TBK1 (BioGRID) [PMID 34079125]; TCHP (BioGRID/HPRD) [PMID 15731013, 15731014, 34079125].
KRT18 interacts with TEKT4 (IntAct/BioGRID) [PMID 32296183]; TES (BioGRID) [PMID 28378594]; TFG (HPRD) [PMID 16212417]; TGFB1 (BioGRID) [PMID 27684187]; TGM2 (HPRD) [PMID 16212417]; TIMM50 (DIP) [PMID 24357318]; TNF (BioGRID) [PMID 27545878]; TNFRSF1B (BioGRID/HPRD) [PMID 10747083]; TNRC6A (BioGRID) [PMID 34079125]; TPGS1 (BioGRID) [PMID 34079125]; TRADD (BIND/IntAct/BioGRID/HPRD) [PMID 11684708]; TRIM26 (BioGRID) [PMID 33869196]; TRIM36 (BioGRID) [PMID 34079125]; TRIM37 (BioGRID) [PMID 33194618]; TRIM63 (IntAct) [PMID 31391242]; TRIM67 (BioGRID) [PMID 36215168]; TRMT61A (BioGRID) [PMID 35831314]; TRO (IntAct/HPRD) [PMID 9560222]; TROAP (IntAct) [PMID 9560222]; TRPM7 (BioGRID) [PMID 34079125]; TSG101 (IntAct/BioGRID) [PMID 19549727, 32296183]; TUBG1 (HPRD) [PMID 10444072]; TUBGCP4 (BioGRID) [PMID 16189514]; TUFM (BioGRID) [PMID 35831314]; TXN (BioGRID) [PMID 35831314].
KRT18 interacts with TXN2 (BioGRID) [PMID 21988832]; TXNDC11 (BioGRID) [PMID 21988832]; TXNL1 (BioGRID) [PMID 34079125]; TXNRD1 (BioGRID) [PMID 35831314]; UBA1 (BioGRID) [PMID 35831314]; UBE2O (BioGRID) [PMID 36273042]; UCHL3 (BioGRID) [PMID 30559450]; UPF2 (BioGRID) [PMID 15231747]; URI1 (BioGRID) [PMID 27780869]; USH2A (HPRD) [PMID 276901]; USP32 (IntAct/BioGRID) [PMID 19615732]; USP53 (BioGRID) [PMID 35654790]; VCAM1 (IntAct/BioGRID) [PMID 19738201, 22623428]; VIM (IntAct/DIP/BioGRID) [PMID 23112296, 30021884, 34079125]; VIRMA (BioGRID) [PMID 29507755]; WASF1 (DIP) [PMID 24357318]; WASF2 (DIP) [PMID 24357318]; WASF3 (DIP) [PMID 24357318]; WBP2 (BioGRID) [PMID 27578003]; WDR5 (BioGRID) [PMID 35831314]; WDR76 (BioGRID) [PMID 27248496, 31353912]; XPO5 (BioGRID) [PMID 35831314]; XRCC5 (HPRD) [PMID 16212417]; XRN2 (BioGRID) [PMID 35831314]; YTHDC1 (BioGRID) [PMID 21988832].
KRT18 interacts with YWHAB (IntAct/BioGRID/HPRD) [PMID 9524113, 36931259]; YWHAE (IntAct/BioGRID/HPRD) [PMID 9524113, 36931259]; YWHAG (IntAct/BioGRID/HPRD) [PMID 9524113, 20936779, 35271311, 36931259]; YWHAH (IntAct/BioGRID/HPRD) [PMID 9524113, 36931259]; YWHAQ (IntAct/BioGRID) [PMID 9524113, 10954706, 20618440, 36931259]; YWHAZ (IntAct/HPRD) [PMID 8609167, 9524113, 15314064, 19357195, 20618440]; ZBTB18 (IntAct) [PMID 35800763]; ZRANB1 (BioGRID) [PMID 35944360].
KRT18 is in a complex with KRT8 (IntAct) [PMID 10852826, 14681455, 26181054].